# preribosome, small subunit precursor

Organism: Candidozyma auris
Source: Gene Ontology annotations
Aspect: cellular component
Evidence codes: IEA electronic annotation

A preribosomal complex consisting of 20S pre-rRNA, ribosomal proteins including late-associating small subunit proteins, and associated proteins; a precursor of the eukaryotic cytoplasmic small ribosomal subunit.

Genes annotated directly (2):
- B9J08_002907: part of, IEA
- CJI97_002981: part of, IEA

Identifier: GO:0030688
Parent terms: is a preribosome
